# hydrolase activity, acting on carbon-nitrogen (but not peptide) bonds

Organism: Saccharomyces cerevisiae S288C
Source: Gene Ontology annotations
Aspect: molecular function
Evidence codes: IEA electronic annotation; ISS sequence or structural similarity

Catalysis of the hydrolysis of any carbon-nitrogen bond, C-N, with the exception of peptide bonds.

Genes annotated directly (1):
- CRR1 (putative glycosylase): enables, ISS PMID:15470107

Genes annotated directly: enables, IEA (6):
- GUD1 (guanine deaminase)
- YJL213W (uncharacterized protein)
- DAL1 (allantoinase)
- CDA2 (chitin deacetylase CDA2)
- NIT1 (Nit1p)
- CDA1 (chitin deacetylase CDA1)

Further genes annotated to more specific terms (57):
- MMF1 (isoleucine biosynthesis protein MMF1)
- DCD1 (deoxycytidine monophosphate deaminase)
- HOS1 (histone deacetylase)
- HIS7 (imidazoleglycerol-phosphate synthase)
- THI22 (putative phosphomethylpyrimidine kinase)
- FCY1 (cytosine deaminase)
- THI21 (bifunctional hydroxymethylpyrimidine kinase/phosphomethylpyrimidine kinase)
- PNC1 (nicotinamidase)
- RPD3 (histone deacetylase RPD3)
- QNS1 (glutamine-dependent NAD(+) synthetase)
- NIT2 (deaminated glutathione amidase)
- URA4 (dihydroorotase)
- ASP3-4 (asparaginase ASP3-4)
- FOL2 (GTP cyclohydrolase I)
- RAD23 (Rad23p)
- OXP1 (5-oxoprolinase)
- ASP1 (asparaginase ASP1)
- PNG1 (peptide-N4-(N-acetyl-beta-glucosaminyl)asparagine amidase)
- AAH1 (adenine deaminase)
- HOS2 (histone deacetylase HOS2)
- ASP3-3 (asparaginase ASP3-3)
- BNA3 (kynurenine--oxoglutarate transaminase)
- ASP3-2 (asparaginase ASP3-2)
- CAR1 (arginase)
- YDC1 (alkaline dihydroceramidase)
- URA2 (bifunctional carbamoylphosphate synthetase/aspartate transcarbamylase)
- ASP3-1 (asparaginase ASP3-1)
- YPC1 (phytoceramidase)
- TAD3 (Tad3p)
- HOS3 (histone deacetylase)
- HNT1 (adenosine 5'-monophosphoramidase)
- RIB2 (bifunctional DRAP deaminase/tRNA pseudouridine synthase RIB2)
- GPI12 (N-acetylglucosaminylphosphatidylinositol deacetylase)
- DUR12 (bifunctional urea carboxylase/allophanate hydrolase)
- NIT3 (putative hydrolase)
- MIS1 (trifunctional formate-tetrahydrofolate ligase/methenyltetrahydrofolate cyclohydrolase/methylenetetrahydrofolate dehydrogenase MIS1)
- CPA1 (carbamoyl-phosphate synthase (glutamine-hydrolyzing) CPA1)
- ADE3 (trifunctional formate-tetrahydrofolate ligase/methenyltetrahydrofolate cyclohydrolase/methylenetetrahydrofolate dehydrogenase ADE3)
- HMF1 (putative isoleucine biosynthesis protein HMF1)
- SNO1 (putative pyridoxal 5'-phosphate synthase)
- ADE17 (bifunctional phosphoribosylaminoimidazolecarboxamide formyltransferase/IMP cyclohydrolase ADE17)
- NTA1 (amidase)
- HIS4 (trifunctional histidinol dehydrogenase/phosphoribosyl-AMP cyclohydrolase/phosphoribosyl-ATP diphosphatase)
- RIB1 (GTP cyclohydrolase II)
- HDA1 (histone deacetylase HDA1)
- HER2 (glutamyl-tRNA(Gln) amidotransferase subunit HER2)
- TAD2 (tRNA(adenine34) deaminase)
- SNO3 (putative pyridoxal 5'-phosphate synthase)
- DAL2 (allantoicase)
- CDD1 (cytidine deaminase)
- AMD1 (AMP deaminase)
- BNA7 (arylformamidase)
- THI20 (trifunctional hydroxymethylpyrimidine kinase/phosphomethylpyrimidine kinase/thiaminase)
- ADE16 (bifunctional phosphoribosylaminoimidazolecarboxamide formyltransferase/IMP cyclohydrolase ADE16)
- SNO2 (putative pyridoxal 5'-phosphate synthase)
- AMD2 (putative amidase)
- TAD1 (tRNA-specific adenosine deaminase)

Identifier: GO:0016810
Parent terms: is a hydrolase activity
Child terms with annotated genes: hydrolase activity, acting on carbon-nitrogen (but not peptide) bonds, in linear amides (34); hydrolase activity, acting on carbon-nitrogen (but not peptide) bonds, in cyclic amides (3); hydrolase activity, acting on carbon-nitrogen (but not peptide) bonds, in linear amidines (2); hydrolase activity, acting on carbon-nitrogen (but not peptide) bonds, in cyclic amidines (17); hydrolase activity, acting on carbon-nitrogen (but not peptide) bonds, in nitriles (1); deaminase activity (12); thiaminase activity (3)
